# toxic metabolite repair

Organism: Rattus norvegicus
Source: Gene Ontology annotations
Aspect: biological process
Evidence codes: IEA electronic annotation; ISO sequence orthology; ISS sequence or structural similarity

A cellular process that, through single- or multi-step enzymatic reactions, repairs toxic endogenous compounds, formed as by-products of primary metabolism, by converting them into useful metabolites.

Genes annotated directly (6):
- Pgp (phosphoglycolate phosphatase): involved in, ISS; ISO
- Mapda (N6-Methyl-AMP deaminase): involved in, ISO
- Adk (adenosine kinase): involved in, ISS; ISO
- Suclg1 (succinate-CoA ligase GDP/ADP-forming subunit alpha): involved in, ISO
- Sucla2 (succinate-CoA ligase ADP-forming subunit beta): involved in, IEA; ISO
- Clybl (citramalyl-CoA lyase): involved in, ISO

Identifier: GO:0110052
Parent terms: is a metabolite repair; is a cellular detoxification
